# protein localization to Golgi apparatus

Organism: Rattus norvegicus
Source: Gene Ontology annotations
Aspect: biological process
Evidence codes: IBA biological aspect of ancestor; IEA electronic annotation; ISO sequence orthology; ISS sequence or structural similarity

A process in which a protein is transported to, or maintained in, a location within the Golgi apparatus.

Genes annotated directly (11):
- Arfrp1 (ARF related protein 1): involved in, IBA; ISO
- Atg9a (autophagy related 9A): acts upstream of or within, ISO
- Csnk1d (casein kinase 1, delta): acts upstream of or within, ISO
- Ift20 (intraflagellar transport 20): acts upstream of or within, ISO
- Obsl1 (obscurin like cytoskeletal adaptor 1): involved in, IEA; ISO
- Optn (optineurin): involved in, IBA; ISO
- Pacs1 (phosphofurin acidic cluster sorting protein 1): acts upstream of or within, ISO | involved in, IBA
- Paqr3 (progestin and adipoQ receptor family member 3): acts upstream of or within, ISO | involved in, ISO
- Rab33b (RAB33B, member RAS oncogene family): involved in, IEA; ISO
- Sorl1 (sortilin related receptor 1): involved in, IEA; ISO
- Sys1 (Sys1 golgi trafficking protein): involved in, IBA

Genes annotated directly: involved in, ISS; ISO (4):
Rab6a Arl1 Gcc2 Ripor1

Genes annotated directly: involved in, ISO (4):
- Gak (cyclin G associated kinase)
- Bicd2 (BICD cargo adaptor 2)
- Gbp5 (guanylate binding protein 5)
- Cog7 (component of oligomeric golgi complex 7)

Further genes annotated to more specific terms (7):
- Arf1 (ARF GTPase 1)
- Arl5a (ARF like GTPase 5A)
- Arl5c (ARF like GTPase 5C)
- Rab6b (RAB6B, member RAS oncogene family)
- Arl5b (ARF like GTPase 5B)
- Tmed10 (transmembrane p24 trafficking protein 10)
- Golph3 (golgi phosphoprotein 3)

Identifier: GO:0034067
Synonyms: protein localisation in Golgi apparatus; protein localization in Golgi apparatus
Parent terms: is a protein localization to organelle
Child terms with annotated genes: protein retention in Golgi apparatus (3); protein localization to ERGIC (1); protein localization to Golgi membrane (6)
